Organism: Xenopus laevis
Source: Alliance of Genome Resources disease annotations
Evidence codes: IEA electronic annotation

Associated genes (27):
- abo.2.L (ABO, alpha 1-3-N-acetylgalactosaminyltransferase and alpha 1-3-galactosyltransferase gene 2 L homeolog): implicated via orthology, IEA based on ABO (Hsa)
- abo.3.L (ABO, alpha 1-3-N-acetylgalactosaminyltransferase and alpha 1-3-galactosyltransferase gene 3 L homeolog): implicated via orthology, IEA based on ABO (Hsa)
- abo.4.L (ABO, alpha 1-3-N-acetylgalactosaminyltransferase and alpha 1-3-galactosyltransferase gene 4 L homeolog): implicated via orthology, IEA based on ABO (Hsa)
- abop.L: implicated via orthology, IEA based on ABO (Hsa)
- actr3.L (ARP3 actin-related protein 3 homolog L homeolog): marker via orthology, IEA based on ACTR3 (Hsa)
- actr3.S (ARP3 actin-related protein 3 homolog S homeolog): marker via orthology, IEA based on ACTR3 (Hsa)
- antxr1.L (ANTXR cell adhesion molecule 1 L homeolog): marker via orthology, IEA based on ANTXR1 (Hsa)
- antxr1.S (ANTXR cell adhesion molecule 1 S homeolog): marker via orthology, IEA based on ANTXR1 (Hsa)
- cfl1.L (cofilin 1 (non-muscle) L homeolog): marker via orthology, IEA based on CFL1 (Hsa)
- cfl1.S (cofilin 1 (non-muscle) S homeolog): marker via orthology, IEA based on CFL1 (Hsa)
- clptm1l.S (CLPTM1-like S homeolog): implicated via orthology, IEA based on CLPTM1L (Hsa)
- gpx3.L (glutathione peroxidase 3 L homeolog): marker via orthology, IEA based on GPX3 (Hsa)
- gpx3.S (glutathione peroxidase 3 S homeolog): marker via orthology, IEA based on GPX3 (Hsa)
- il10.L (interleukin 10 L homeolog): implicated via orthology, IEA based on IL10 (Hsa)
- il10.S (interleukin 10 S homeolog): implicated via orthology, IEA based on IL10 (Hsa)
- mtus1.L (microtubule associated scaffold protein 1 L homeolog): marker via orthology, IEA based on MTUS1 (Hsa)
- mtus1.S (microtubule associated scaffold protein 1 S homeolog): marker via orthology, IEA based on MTUS1 (Hsa)
- ptch1.L (patched 1 L homeolog): marker via orthology, IEA based on PTCH1 (Hsa)
- ptch1.S (patched 1 S homeolog): marker via orthology, IEA based on PTCH1 (Hsa)
- rac1.L (Rac family small GTPase 1 L homeolog): marker via orthology, IEA based on RAC1 (Hsa)
- tert.L (telomerase reverse transcriptase L homeolog): implicated via orthology, IEA based on TERT (Hsa)
- tgfa.L (transforming growth factor alpha L homeolog): marker via orthology, IEA based on TGFA (Hsa)
- tgfa.S (transforming growth factor alpha S homeolog): marker via orthology, IEA based on TGFA (Hsa)
- tjp1.S (tight junction protein 1 S homeolog): marker via orthology, IEA based on TJP1 (Hsa)
- tymp.L (thymidine phosphorylase L homeolog): marker via orthology, IEA based on TYMP (Hsa)
- ubr5.L (ubiquitin protein ligase E3 component n-recognin 5 L homeolog): implicated via orthology, IEA based on UBR5 (Hsa)
- ubr5.S (ubiquitin protein ligase E3 component n-recognin 5 S homeolog): implicated via orthology, IEA based on UBR5 (Hsa)

Further genes annotated to more specific terms (8):
- ddr2l.S (discoidin domain receptor tyrosine kinase 2 like S homeolog)
- ifitm1.S (interferon induced transmembrane protein 1 S homeolog)
- ifitm1.L (interferon induced transmembrane protein 1 L homeolog)
- ddr2.S (discoidin domain receptor tyrosine kinase 2 S homeolog)
- ace.L (angiotensin I converting enzyme L homeolog)
- cdk1.L (cyclin-dependent kinase 1 L homeolog)
- cdk1.S (cyclin-dependent kinase 1 S homeolog)
- ddr2.L (discoidin domain receptor tyrosine kinase 2 L homeolog)

Disease: gallbladder carcinoma
A gallbladder cancer that has material basis in abnormally proliferating cells derives from epithelial cells.
Identifier: DOID:4948
Synonyms: cancer of the gallbladder; carcinoma of gallbladder
Parent terms: is a carcinoma; is a gallbladder cancer
Child terms with annotated genes: gallbladder adenocarcinoma (8); adenosquamous gallbladder carcinoma (5)
